Gene set: Brain - Cortex Female 40-49
Species: Homo sapiens
Database: Enrichr library GTEx Tissues V8 2023
Set type: genes expressed above or below average in a tissue or tissue sample
Resource: https://gtexportal.org/home/

Up-regulated or higher (100):
HECW1, PACSIN1, CHD5, DPF1, ANKRD24, BRINP2, SLC17A7, SLC6A17, POU6F2, FBXO41, OR5W2, RIMS3, OR6C75, OR14I1, NCALD, ELFN2, PTPRT, LCN15, CABP1, ATCAY, OR4K3, RAPGEF4, DAGLA, RPH3A, OR4K14,
ADGRA1, KCNH5, OR8B4, MAST3, KCNS2, BRSK1, ADGRB1, OR5H1, PDXP, OR4C16, OLFM1, OR6K2, OR4C5, LHX2, COL26A1, MCHR2, OR4K2, TSPOAP1, ADGRB2, CUX2, OR4A5, MGAT5B, PI4KA, SNPH, KCNH3,
DAOA, OR4K5, OR4C45, MPPED1, LYNX1, STX1A, OR5AL1, FXYD7, GRIN1, OPRD1, RORB, CAMK2A, OR10X1, LINGO1, LRFN2, KCNS1, HAPLN4, SHC3, TESPA1, TRIM49D2, PRKAR1B, KIF1A, MAP1A, OR5D14, HTR3B,
NRGN, CBLN2, UNC5A, OR6Y1, SPRN, KCNAB2, EIF4E1B, OR5T3, MCF2L2, PHF24, TBR1, OR8H1, SOHLH1, FAM163B, C2CD4C, OR1D4, KIF5A, KCNJ4, SYN1, HS3ST4, BHLHA9, RNF208, CCK, OR1A1, KRTAP25-1
